GO term: actin binding
Species: Candida dubliniensis CD36
Database: Gene Ontology annotations
Description: Binding to monomeric or multimeric forms of actin, including actin filaments.
Identifier: GO:0003779
Parent terms: is a cytoskeletal protein binding
Child terms with annotated genes: actin monomer binding (1); actin filament binding (12)
Aspect: molecular function
Evidence codes: IEA electronic annotation

Genes annotated directly: enables, IEA (9):
ABP1, BNI1, BNR1, CD36_21070, CD36_41840, CD36_60570, COF1, PFY1, SLA2

Further genes annotated to more specific terms (11):
TPM2 ARC40 ARP3 ARC18 ARP2 ARC19 ARC35 ABP2 CD36_28670 MYO5 ARC15
